Antigen-peptide-transporter 2 deficiency
Homo sapiens, Enrichr library Rare Diseases AutoRIF Gene Lists

Set type: genes associated with a disease
Resource: https://amp.pharm.mssm.edu/geneshot/

Genes (31):
- HLA-G (major histocompatibility complex, class I, G)
- HLA-DMA (major histocompatibility complex, class II, DM alpha)
- KLRC2 (killer cell lectin like receptor C2)
- TNF (tumor necrosis factor)
- CD80 (CD80 molecule)
- TAP2 (transporter 2, ATP binding cassette subfamily B member)
- CD4 (CD4 molecule)
- CCR2 (C-C motif chemokine receptor 2)
- POLI (DNA polymerase iota)
- AVP (arginine vasopressin)
- EFS (embryonal Fyn-associated substrate)
- HLA-E (major histocompatibility complex, class I, E)
- CRP (C-reactive protein)
- CCL2 (C-C motif chemokine ligand 2)
- HLA-DMB (major histocompatibility complex, class II, DM beta)
- ICAM1 (intercellular adhesion molecule 1)
- KLRC1 (killer cell lectin like receptor C1)
- CD40 (CD40 molecule)
- CGA (glycoprotein hormones, alpha polypeptide)
- MICA (MHC class I polypeptide-related sequence A)
- CD1A (CD1a molecule)
- GPI (glucose-6-phosphate isomerase)
- HLA-A (major histocompatibility complex, class I, A)
- BPI (bactericidal permeability increasing protein)
- NCR1 (natural cytotoxicity triggering receptor 1)
- HLA-B (major histocompatibility complex, class I, B)
- CEACAM5 (CEA cell adhesion molecule 5)
- CEACAM1 (CEA cell adhesion molecule 1)
- BAD (BCL2 associated agonist of cell death)
- TAP1 (transporter 1, ATP binding cassette subfamily B member)
- MLANA (melan-A)
